# RNA polymerase III transcription regulatory region sequence-specific DNA binding (GO:0001016)

Organism: Homo sapiens
Source: miEAA, GO Annotations indirect mature

microRNAs (12):
hsa-miR-1205, hsa-miR-744-5p, hsa-miR-3688-3p, hsa-miR-570-3p, hsa-miR-4733-3p, hsa-miR-873-5p, hsa-miR-4722-5p, hsa-miR-1265, hsa-miR-302f, hsa-miR-1286, hsa-miR-4764-5p, hsa-miR-219b-3p
